Organism: Homo sapiens
Source: miEAA, miRBase Seed family mature

microRNAs (1):
- hsa-miR-4462

microRNA set: GACACGG
